Organism: Homo sapiens
Source: Probes & Drugs

Targets (5):
- CHRM1 (cholinergic receptor muscarinic 1): biochemical pActivity 5.8
- CHRM2 (cholinergic receptor muscarinic 2): biochemical pActivity 5.8
- CHRM3 (cholinergic receptor muscarinic 3): biochemical pActivity 5.8
- CHRM4 (cholinergic receptor muscarinic 4): biochemical pActivity 5.8
- CHRM5 (cholinergic receptor muscarinic 5): biochemical pActivity 5.8

Compound: KW 5805
